Set: Galactosemias
Species: Homo sapiens
Database: Enrichr library DisGeNET
Set type: genes associated with a disease
Resource: https://www.disgenet.org

Genes (18):
AKR1B1, BEST1, BRD2, CRYAA, DDIT3, DMD, GAL, GALE, GALK1, GALT, LGALS1, LGALS7, LGALS7B, LHCGR, PAH, RN7SL263P, SLC2A2, UGT8
